# 3'-phosphoadenosine 5'-phosphosulfate metabolic process (GO:0050427)

Organism: Homo sapiens
Source: miEAA, GO Annotations indirect mature

microRNAs (288):
hsa-miR-1-3p, hsa-miR-1206, hsa-miR-1226-3p, hsa-miR-1226-5p, hsa-miR-124-3p, hsa-miR-1247-3p, hsa-miR-1252-5p, hsa-miR-1253, hsa-miR-1258, hsa-miR-1265, hsa-miR-1271-3p, hsa-miR-1272, hsa-miR-1273h-5p, hsa-miR-1277-5p, hsa-miR-1287-5p, hsa-miR-1289, hsa-miR-1294, hsa-miR-1304-3p, hsa-miR-130b-5p, hsa-miR-135b-3p, hsa-miR-136-5p, hsa-miR-143-5p, hsa-miR-148a-5p, hsa-miR-16-2-3p, hsa-miR-17-3p,
hsa-miR-1827, hsa-miR-186-3p, hsa-miR-18a-3p, hsa-miR-1909-3p, hsa-miR-190a-3p, hsa-miR-1910-3p, hsa-miR-1914-3p, hsa-miR-195-3p, hsa-miR-199a-5p, hsa-miR-19a-3p, hsa-miR-19b-3p, hsa-miR-206, hsa-miR-211-3p, hsa-miR-221-5p, hsa-miR-2278, hsa-miR-24-3p, hsa-miR-25-5p, hsa-miR-2681-3p, hsa-miR-26b-5p, hsa-miR-302a-5p, hsa-miR-302f, hsa-miR-3064-3p, hsa-miR-30a-3p, hsa-miR-30b-3p, hsa-miR-30c-1-3p,
hsa-miR-30c-2-3p, hsa-miR-30d-3p, hsa-miR-30e-3p, hsa-miR-3121-5p, hsa-miR-3122, hsa-miR-3125, hsa-miR-3134, hsa-miR-3135b, hsa-miR-3156-5p, hsa-miR-3159, hsa-miR-3163, hsa-miR-3182, hsa-miR-3184-5p, hsa-miR-3187-3p, hsa-miR-3190-3p, hsa-miR-331-5p, hsa-miR-335-3p, hsa-miR-335-5p, hsa-miR-339-5p, hsa-miR-340-5p, hsa-miR-3611, hsa-miR-3617-5p, hsa-miR-3622b-5p, hsa-miR-3662, hsa-miR-3668,
hsa-miR-3674, hsa-miR-3679-3p, hsa-miR-3682-5p, hsa-miR-3688-5p, hsa-miR-3689a-3p, hsa-miR-3689b-3p, hsa-miR-3689c, hsa-miR-371a-5p, hsa-miR-371b-5p, hsa-miR-372-5p, hsa-miR-373-5p, hsa-miR-377-5p, hsa-miR-382-3p, hsa-miR-383-3p, hsa-miR-3913-5p, hsa-miR-3914, hsa-miR-3916, hsa-miR-3929, hsa-miR-3938, hsa-miR-3944-5p, hsa-miR-3974, hsa-miR-3977, hsa-miR-410-3p, hsa-miR-423-5p, hsa-miR-4252,
hsa-miR-4266, hsa-miR-4270, hsa-miR-4271, hsa-miR-4289, hsa-miR-4297, hsa-miR-4302, hsa-miR-4318, hsa-miR-4327, hsa-miR-433-5p, hsa-miR-4433a-3p, hsa-miR-4433b-5p, hsa-miR-4434, hsa-miR-4436a, hsa-miR-4437, hsa-miR-4438, hsa-miR-4441, hsa-miR-4476, hsa-miR-4478, hsa-miR-4491, hsa-miR-4497, hsa-miR-450a-1-3p, hsa-miR-450b-3p, hsa-miR-4516, hsa-miR-4529-5p, hsa-miR-4531,
hsa-miR-4533, hsa-miR-4534, hsa-miR-4537, hsa-miR-455-3p, hsa-miR-4643, hsa-miR-4646-3p, hsa-miR-4649-3p, hsa-miR-4657, hsa-miR-4659a-3p, hsa-miR-4659b-3p, hsa-miR-4676-5p, hsa-miR-4678, hsa-miR-4683, hsa-miR-4690-3p, hsa-miR-4693-5p, hsa-miR-4713-3p, hsa-miR-4715-3p, hsa-miR-4722-5p, hsa-miR-4725-3p, hsa-miR-4735-5p, hsa-miR-4738-3p, hsa-miR-4746-3p, hsa-miR-4747-5p, hsa-miR-4752, hsa-miR-4753-3p,
hsa-miR-4755-3p, hsa-miR-4763-5p, hsa-miR-4764-5p, hsa-miR-4768-3p, hsa-miR-4768-5p, hsa-miR-4772-3p, hsa-miR-4786-5p, hsa-miR-4793-3p, hsa-miR-4793-5p, hsa-miR-4794, hsa-miR-4802-3p, hsa-miR-484, hsa-miR-485-5p, hsa-miR-490-5p, hsa-miR-491-3p, hsa-miR-493-5p, hsa-miR-5000-3p, hsa-miR-5001-3p, hsa-miR-5011-5p, hsa-miR-506-5p, hsa-miR-508-5p, hsa-miR-5089-5p, hsa-miR-513b-5p, hsa-miR-513c-5p, hsa-miR-514b-5p,
hsa-miR-5191, hsa-miR-5194, hsa-miR-5196-5p, hsa-miR-5197-5p, hsa-miR-526b-5p, hsa-miR-539-5p, hsa-miR-548as-3p, hsa-miR-550a-3-5p, hsa-miR-550a-5p, hsa-miR-5580-3p, hsa-miR-5581-5p, hsa-miR-5584-3p, hsa-miR-5588-3p, hsa-miR-5681b, hsa-miR-5685, hsa-miR-5690, hsa-miR-5703, hsa-miR-575, hsa-miR-593-3p, hsa-miR-6071, hsa-miR-6077, hsa-miR-6086, hsa-miR-613, hsa-miR-615-3p, hsa-miR-616-5p,
hsa-miR-619-5p, hsa-miR-624-3p, hsa-miR-631, hsa-miR-638, hsa-miR-641, hsa-miR-644a, hsa-miR-6499-3p, hsa-miR-6501-3p, hsa-miR-6502-3p, hsa-miR-6504-3p, hsa-miR-6506-5p, hsa-miR-6509-5p, hsa-miR-6510-5p, hsa-miR-6511a-5p, hsa-miR-6512-3p, hsa-miR-6513-5p, hsa-miR-6516-3p, hsa-miR-6516-5p, hsa-miR-653-3p, hsa-miR-655-5p, hsa-miR-664a-5p, hsa-miR-665, hsa-miR-670-3p, hsa-miR-6716-3p, hsa-miR-6720-5p,
hsa-miR-6722-3p, hsa-miR-6734-5p, hsa-miR-6738-5p, hsa-miR-6746-5p, hsa-miR-6754-5p, hsa-miR-6757-5p, hsa-miR-6771-3p, hsa-miR-6771-5p, hsa-miR-6779-5p, hsa-miR-6780a-5p, hsa-miR-6780b-5p, hsa-miR-6783-5p, hsa-miR-6787-3p, hsa-miR-6788-5p, hsa-miR-6807-5p, hsa-miR-6808-5p, hsa-miR-6809-3p, hsa-miR-6809-5p, hsa-miR-6818-3p, hsa-miR-6828-3p, hsa-miR-6832-3p, hsa-miR-6833-3p, hsa-miR-6833-5p, hsa-miR-6834-5p, hsa-miR-6840-5p,
hsa-miR-6847-3p, hsa-miR-6849-3p, hsa-miR-6859-5p, hsa-miR-6861-5p, hsa-miR-6876-5p, hsa-miR-6884-5p, hsa-miR-6888-5p, hsa-miR-6890-3p, hsa-miR-6893-5p, hsa-miR-6894-3p, hsa-miR-6895-3p, hsa-miR-7-5p, hsa-miR-7151-3p, hsa-miR-7154-5p, hsa-miR-7156-3p, hsa-miR-7160-5p, hsa-miR-7161-3p, hsa-miR-766-3p, hsa-miR-769-3p, hsa-miR-7703, hsa-miR-7845-5p, hsa-miR-7847-3p, hsa-miR-7849-3p, hsa-miR-7852-3p, hsa-miR-7977,
hsa-miR-8060, hsa-miR-8073, hsa-miR-8082, hsa-miR-8083, hsa-miR-875-3p, hsa-miR-885-5p, hsa-miR-887-5p, hsa-miR-891a-3p, hsa-miR-892a, hsa-miR-940, hsa-miR-941, hsa-miR-96-3p, hsa-miR-98-5p
